# U2-type prespliceosome assembly

Organism: Sus scrofa
Source: Gene Ontology annotations
Aspect: biological process
Evidence codes: IBA biological aspect of ancestor; IEA electronic annotation

The aggregation, arrangement and bonding together of a set of components to form an U2-type prespliceosome.

Genes annotated directly (5):
- DDX42 (DEAD-box helicase 42): involved in, IEA
- HTATSF1 (HIV-1 Tat specific factor 1): involved in, IBA; IEA
- SF3A1 (splicing factor 3a subunit 1): involved in, IEA
- SF3A2 (splicing factor 3a subunit 2): involved in, IBA; IEA
- SF3A3 (splicing factor 3a subunit 3): involved in, IEA

Identifier: GO:1903241
Synonyms: major prespliceosome assembly; major prespliceosome formation; U2-type prespliceosome formation
Parent terms: is a spliceosomal complex assembly
